# protein prenyltransferase activity

Organism: Saccharomyces cerevisiae S288C
Source: Gene Ontology annotations
Aspect: molecular function
Evidence codes: IEA electronic annotation

Catalysis of the covalent addition of an isoprenoid group such as a farnesyl or geranylgeranyl group via thioether linkages to a cysteine residue in a protein.

Genes annotated directly: enables, IEA (5):
- BET2 (Rab geranylgeranyltransferase BET2)
- BET4 (Rab geranylgeranyltransferase BET4)
- CDC43 (protein geranylgeranyltransferase type I subunit CDC43)
- RAM1 (protein farnesyltransferase)
- RAM2 (bifunctional protein farnesyltransferase/protein geranylgeranyltransferase)

Further genes annotated to more specific terms (2):
ECM9, MRS6

Identifier: GO:0008318
Parent terms: is a prenyltransferase activity; is a catalytic activity, acting on a protein
Child terms with annotated genes: protein farnesyltransferase activity (2); protein geranylgeranyltransferase activity (6)
